Organism: Danio rerio
Source: ZFIN single-gene phenotypes, by affected structure or process
Aspect: zebrafish anatomy

Genes whose perturbation gives this phenotype (2):
- hmx1 (H6 family homeobox 1): (mineralized) hmx1<iro2/iro2> ZDB-PUB-220413-4; (mineralized) hmx1<iro3/iro3> ZDB-PUB-220413-4
- hoxc6a (homeobox C6a): (malformed) hoxc6a<sud122/sud122> ZDB-PUB-240629-7

Further genes annotated to more specific terms (3):
fgfr3, nkx3-2, chd7

Phenotype: vertebra 3
Vertebra that is posteriorly adjacent to vertebra 2.
Identifier: ZFA:0001169
Parent terms: is a Weberian vertebra
Child terms with annotated genes: tripus (4)
